Gene list: 3'-5'-exodeoxyribonuclease activity
Species: Homo sapiens
Database: Harmonizome dataset GO Molecular Function Annotations 2015
Description: Catalysis of the sequential cleavage of mononucleotides from a free 3' terminus of a DNA molecule. (Gene Ontology, GO_0008296)
Link: http://amigo.geneontology.org/amigo/term/GO:0008296
Set type: molecular function

Genes (8):
APEX1, APEX2, EXO5, ISG20, MEIOB, POLD1, TREX1, TREX2
